Organism: Homo sapiens
Source: GenCC gene-disease validity submissions

Genes (4):
- SLC10A5 (solute carrier family 10 member 5): supportive (autosomal recessive, Orphanet) PMID:38986003
- BAAT (bile acid-CoA:amino acid N-acyltransferase): strong (autosomal recessive, Labcorp Genetics (formerly Invitae)) PMID:12704386 PMID:22089923
- SLC10A1 (solute carrier family 10 member 1): supportive (autosomal recessive, Orphanet) PMID:28835676
- TJP2 (tight junction protein 2): limited (unknown, Labcorp Genetics (formerly Invitae)) PMID:12704386 PMID:24614073; limited (autosomal recessive, PanelApp Australia) PMID:12704386 PMID:24614073

Disease: hypercholanemia, familial 1
Identifier: MONDO:0031446
